Transcription factor: ZNF711 (ZFX family zinc finger ZNF711)
Species: Homo sapiens
Database: ChEA3 tissue library, colon
Content: genes co-expressed with the factor in samples of this tissue

Co-expressed genes (300):
RBM26, KLHL13, ACVR2B, MBTD1, CHML, PPM1E, BRWD3, SLC25A36, MEX3A, LUC7L3, RPRD1A, TFAP2B, POU4F1, HLTF, IRX5, MYT1, ZKSCAN8, ZNF84, ADGRV1, TET1, GXYLT1, NUDT11, GREB1L, ADNP, FUBP1,
CEP95, ZNF207, POU3F3, CPSF6, SLAIN1, CCDC160, G2E3, CAMKV, CCDC14, CLCN5, MTX3, CNOT1, TMEM161B, N4BP2, ASPNAT, PHYHIPL, MYSM1, HDAC6, DNMT3B, GPM6B, MATR3, KIF5C, UBN2, ZNF195, CCNB1IP1,
LARP4B, FRAS1, CREBZF, RARB, SYT4, REV1, WAC, TAS2R6P, AP000866.1, IMPG1, CHD7, GOLGA6L9, COL26A1, RP3-344J20.1, SETD5, CNOT6, NAPB, SV2A, RIMS4, MEGF11, CCNJ, ELAVL2, MACROH2A1, LRP6, PSD3,
HNRNPA1, ZNF664, RAB6B, HS6ST2, SREK1, FKTN, SUPT20H, RUFY3, PHF6, POU3F2, EML4, BSN, SOX2, TIAL1, MED13, QSER1, SLC36A4, CACNG4, NPEPPS, ZNF33B, GDAP1, KIF5A, KIAA1958, TIA1, GLDC,
STOX2, FSD1L, ATRN, CBX5, TRIM24, ZBTB5, ANKRD61, YTHDC2, TUBB2B, NUFIP2, AC018641.7, ARID2, NF1, SKP2, BRCA2, TP53BP1, TBL1XR1, PAX3, STRN, CRYZP1, WDR11, SLC1A3, TASOR2, MSI2, MSI1,
LINC01556, CAND1, NKAIN4, SCML2, RMP64, USP24, IGF2BP1, USP34, RP11-216N14.5, TTYH1, CCDC39, FNDC5, MAP2, RFX3, CELF3, GPC2, ETAA1, U2SURP, LRRN3, RP11-115N12.1, SUCO, STMN4, KCNH8, EPB41L5, NAA25,
DMTF1, DCAF7, PAWR, PREPL, HNRNPDL, GPR22, ZIC1, PAXBP1, RTKN2, SMG1, TMSB15A, DOCK3, ZBTB26, MTF2, ZNF189, TENM2, GAP43, MIB1, LATS1, ILDR2, VPS13A, INTS7, XPO4, TMTC4, FOXJ3,
PHF8, CELSR2, WDR33, HOXC12, FBXO11, ANKRD6, SLC38A4, GAPDHP22, NECTIN3, CACNG7, PAX7, ZNF391, GDF3, SPSB4, TRAPPC13P1, NALF2, CPAP, C1QL3, NSD2, STK36, RADX, SS18L1, SHTN1, PHF21B, TMEM97,
SOX3, ARK2C, PTAR1, HOXC10, MEGF10, SMO, IRX1, SCRT1, SEPTIN3, ZIC3, ADGRA1, DCX, ZIC4, IGFBPL1, BRCA1, DCUN1D2, IREB2, SCRT2, ZZZ3, EPM2AIP1, MLLT10, DPYSL5, HMGCR, UBXN7, SLC32A1,
VANGL2, GDAP1L1, UBTD2, KCTD3, SOS1, REPS1, OTUD3, MSANTD3-TMEFF1, IGLON5, RGPD6, RAB3GAP2, RFX7, ABI2, LETMD1, LCORL, SLC6A5, ADAM22, KRR1P1, GPR173, AC005042.2, CEP290, NTRK2, PTPRZ1, TAS2R3, SYT2,
PLPPR3, IRX3, CASK, ZNG1A, SRSF10, SLC44A5, MAGEL2, BRWD1, DHFR, GSX2, RC3H2, ATAD1, SEPTIN14P12, ZNF594, ZFYVE16, SASS6, SEMA5B, AGFG1, RP11-44F21.4, NHLRC2, HIC2, TAS2R14, GAREM2, DUSP16, KDM3A,
SDK2, ROBO3, THOC2, SPICE1, ADAT2, DSG1, PHGDH, TNKS, DSC3, NKTR, CHD6, MASTL, WDR35, NFAT5, FLVCR1, LRRC4B, NKAIN1, NHLH1, WIF1, TDG, TAGLN3, SLC38A1, NEUROG2, HOXC11, TMEM135
